# dicarboxylic aminoaciduria

Organism: Mus musculus
Source: Alliance of Genome Resources disease annotations
Evidence codes: IEA electronic annotation; TAS traceable author statement

An amino acid metabolic disorder that is characterized by an excess urinary excretion of aspartate and glutamate acidic amino acids.

Associated genes (1):
- Slc1a1 (solute carrier family 1 (neuronal/epithelial high affinity glutamate transporter, system Xag), member 1): implicated, TAS (Slc1a1<tm1Wst>) PMID:9233792 | implicated via orthology, IEA based on SLC1A1 (Hsa)

Identifier: DOID:0060650
Synonyms: DCBXA; Dicarboxylic amino aciduria; Dicarboxylicamino Aciduria; dicarboxylicaminoaciduria; Glutamate and aspartate transport defect; glutamate-aspartate transport defect
Parent terms: is a autosomal recessive disease; is a intellectual disability; is a Renal Aminoacidurias; is a amino acid metabolic disorder
